Mixed follicular and papillary thyroid carcinoma
Homo sapiens, DisGeNET, all sources

UMLS: C0346398
Class: Neoplastic Process

Score 0.1 to 0.3 (1):
- BRAF (B-Raf proto-oncogene, serine/threonine kinase)

Score below 0.1, mostly text-mined (30):
RET, F9, TAS2R38, PTCH1, CCDC6, PPARG, PAX8, FN1, LGALS3, NCAM1, CELP, CSNK1G2, FPR2, ITGA5, ITGAV, ITGB2, KRAS, RAF1, TRIM27, SELL, SLC5A5, STK11, EZR, NCOA4, ZHX2,
CD274, RAB23, ATF7IP, MIR146A, HOTAIRM1
